Shock
Homo sapiens, Harmonizome dataset DisGeNET Gene-Phenotype Associations

Link: https://www.disgenet.org/browser/0/1/0/C0036974
Set type: phenotype
Association: gene-phenotype associations curated from genetic association studies
Measurement: genetic association by data aggregation from genome-wide association and other genetic association studies

Genes (68):
- MAPK3 (mitogen-activated protein kinase 3)
- CASP8 (caspase 8)
- MTOR (mechanistic target of rapamycin kinase)
- VWF (von Willebrand factor)
- IL1B (interleukin 1 beta)
- ESR2 (estrogen receptor 2)
- ADM (adrenomedullin)
- KLF6 (KLF transcription factor 6)
- MAPK1 (mitogen-activated protein kinase 1)
- CXCL1 (C-X-C motif chemokine ligand 1)
- CNR1 (cannabinoid receptor 1)
- IL10 (interleukin 10)
- EPO (erythropoietin)
- TLR2 (toll like receptor 2)
- CCL2 (C-C motif chemokine ligand 2)
- BAD (BCL2 associated agonist of cell death)
- SLC9A1 (solute carrier family 9 member A1)
- SIRT1 (sirtuin 1)
- EWSR1 (EWS RNA binding protein 1)
- IL1RN (interleukin 1 receptor antagonist)
- AVP (arginine vasopressin)
- RELA (RELA proto-oncogene, NF-kB subunit)
- NOS2 (nitric oxide synthase 2)
- ARG2 (arginase 2)
- PLAT (plasminogen activator, tissue type)
- HSF1 (heat shock transcription factor 1)
- CUL5 (cullin 5)
- NCOA6 (nuclear receptor coactivator 6)
- GJA1 (gap junction protein alpha 1)
- DAXX (death domain associated protein)
- HP (haptoglobin)
- TAF15 (TATA-box binding protein associated factor 15)
- CFH (complement factor H)
- TNF (tumor necrosis factor)
- IL6 (interleukin 6)
- HMOX1 (heme oxygenase 1)
- NOS3 (nitric oxide synthase 3)
- TAP1 (transporter 1, ATP binding cassette subfamily B member)
- GJA5 (gap junction protein alpha 5)
- ATRX (ATRX chromatin remodeler)
- XDH (xanthine dehydrogenase)
- MPO (myeloperoxidase)
- CXCL2 (C-X-C motif chemokine ligand 2)
- PTAFR (platelet activating factor receptor)
- BCL2 (BCL2 apoptosis regulator)
- F2 (coagulation factor II, thrombin)
- ESR1 (estrogen receptor 1)
- ICAM1 (intercellular adhesion molecule 1)
- FOXL2 (forkhead box L2)
- FCGR2A (Fc gamma receptor IIa)
- IL1A (interleukin 1 alpha)
- HSPA1A (heat shock protein family A (Hsp70) member 1A)
- NAA10 (N-alpha-acetyltransferase 10, NatA catalytic subunit)
- MYC (MYC proto-oncogene, bHLH transcription factor)
- BCL2L1 (BCL2 like 1)
- ITGAM (integrin subunit alpha M)
- OTC (ornithine transcarbamylase)
- IL4 (interleukin 4)
- IFNG (interferon gamma)
- SOD2 (superoxide dismutase 2)
- CASP3 (caspase 3)
- FUS (FUS DNA/RNA binding protein)
- TFAM (transcription factor A, mitochondrial)
- TRDN (triadin)
- F8 (coagulation factor VIII)
- TLR4 (toll like receptor 4)
- MMP2 (matrix metallopeptidase 2)
- VCAM1 (vascular cell adhesion molecule 1)
